Set: neuron projection fasciculation (GO:0106030)
Species: Caenorhabditis elegans
Database: WormEnrichr library Coexpression Predicted GO Biological Process 2018
Set type: genes predicted for the term from their co-expression with genes already linked to it

Genes (200):
pat-2, nhr-3, ccep-290, efn-2, tbx-2, lrp-2, pmk-3, ttx-1, ebax-1, kin-29, nid-1, zfh-2, nsy-4, bug-1, pat-4, D1005.2, klc-2, ajm-1, egl-46, dyf-19, B0198.3, lad-2, lin-17, alg-1, epi-1,
hmr-1, peb-1, egl-38, dpy-17, pac-1, aex-3, acy-1, hch-1, egl-30, snf-1, syd-1, unc-5, frm-2, zoo-1, pros-1, uig-1, let-4, dlg-1, tln-1, gldi-7, nab-1, unc-86, sqt-3, lrch-1, elt-3,
hst-3.2, shn-1, rgl-1, aat-3, F14B4.1, che-13, R09E10.5, apa-2, clec-78, lin-59, ceh-22, kal-1, che-3, atf-2, sad-1, rpm-1, madd-2, dgn-1, jmjd-3.1, mps-2, unc-43, lim-7, sma-9, vab-10, unc-70,
slo-1, ddr-1, lin-10, ldb-1, ceh-20, zfp-1, ast-1, pdi-2, bbs-2, bicd-1, gid-2, aqp-2, cwn-2, cwn-1, che-2, sym-2, unc-112, lgc-27, pha-2, blmp-1, arl-3, mig-10, R03E9.2, mab-21, lgl-1,
ceh-34, let-526, F47G4.4, cdh-3, mig-15, dyf-1, osm-12, vab-3, ced-11, sup-37, mapk-15, cbp-1, unc-6, sma-1, hlb-1, strm-1, ceh-31, jbts-14, unc-83, ceh-48, plx-2, Y67D8C.9, twf-2, jac-1, unc-82,
lam-2, sax-3, deb-1, unc-44, twk-11, unc-73, col-121, exc-7, unc-14, mks-3, F43B10.1, sfrp-1, dma-1, soc-2, unc-115, zag-1, fmi-1, jph-1, sdn-1, unc-129, asd-2, set-30, grdn-1, tnt-3, ces-1,
unc-68, unc-36, C17H11.6, C56G2.4, afd-1, rhgf-2, ceh-6, sdpn-1, spc-1, ptp-3, atgp-1, col-76, dsh-1, dep-1, myrf-2, dys-1, toca-1, smp-1, unc-33, syg-2, pha-4, syd-2, syg-1, ftt-2, crb-1,
twk-31, rrc-1, ptrn-1, egl-19, exc-5, ptb-1, hbl-1, frm-3, sup-12, mig-6, apb-1, unc-53, kpc-1, egl-44, acy-3, apl-1, F11E6.8, unc-3, daf-19, tag-196, magi-1, tsp-14, cpna-5, nphp-1, ikb-1
